MGI Mouse Phenotype Associations 2023
Organism: Mus musculus (genes given as human orthologs)
Source: Harmonizome
Observed phenotypes of transgenic mice collected from mouse phenotyping studies

abnormal induced morbidity/mortality: AGRP, C3, C5AR2, CHD7, IL2RA, MFF
  differences from the expected diseased state or death caused by an external intervention (Mammalian Phenotype Ontology, MP_0001657)
abnormal susceptibility to induced morbidity/mortality: ABTB2, MARCHF3, SLC48A1
  anomaly in the amount of an external agent required to cause death or diseased state (Medical Subject Headings)
decreased susceptibility to Flaviviridae infection induced morbidity/mortality: MMP9
  decreased likelihood that an organism will display the expected moribund state caused by a Flaviviridae infection or from components of or toxins produced by a virus from this Family (Medical Subject Headings)
increased susceptibility to Poxviridae infection induced morbidity/mortality: AGBL4, AGBL5, CGAS, IL15, TLR4, ZCCHC3
  increased likelihood that an organism will display the expected moribund state caused by a Poxviridae infection or from components of or toxins produced by a virus from this Family (Medical Subject Headings)
increased susceptibility to Togaviridae infection induced morbidity/mortality: IFNAR1
  increased likelihood that an organism will display the expected moribund state caused by a Togaviridae infection or from components of or toxins produced by a virus from this Family (Medical Subject Headings)
decreased susceptibility to Togaviridae infection induced morbidity/mortality: IL1B, SOCS1
  decreased likelihood that an organism will display the expected moribund state caused by a Togaviridae infection or from components of or toxins produced by a virus from this Family (Medical Subject Headings)
bifid tongue: HOXA2, PRICKLE1
  Tongue with a median apical indentation or fork. (Human Phenotype Ontology, HP_0010297)
increased tongue size: FGF9, RYK, SPTBN1
tongue muscle hypoplasia: HNRNPA1L2
  decrease in the number of normal cells in normal arrangement in the tongue muscle, typically resulting in decreased size (Medical Subject Headings)
absent tongue squamous epithelium: TP63
  missing the scaly epithelial layer of the tongue (Mammalian Phenotype Ontology, MP_0000766)
abnormal extrinsic tongue muscle morphology: GSC
  any structural anomaly of any of the four paired muscles that originate outside of and insert into the tongue and act to alter the position of the tongue, allowing for protrusion, retraction, and side-to-side movement; these muscles include the genioglossus, the hyoglossus (often including the chondroglossus), the styloglossus, and the palatoglossus (Medical Subject Headings)
accelerated temporomandibular joint osteoarthritis: ERRFI1, TNF
  earlier onset or more rapid progression of a degenerative condition of the temporomandibular joint that results from breakdown of joint cartilage and underlying bone; erosive lesions and joint space narrowing usually indicate acute or early changes, whereas sclerosis, flattening, subchondral cysts, and osteophytes may indicate late changes (Medical Subject Headings)
bifurcated tongue: PITX1, SOX9
  tongue is split into two halves at the anterior tip; this is normal in some animals such as reptiles (Mammalian Phenotype Ontology, MP_0009910)
abnormal tongue squamous epithelium morphology: SHARPIN
  any structural anomaly of the scaly epithelial layer of the tongue (Mammalian Phenotype Ontology, MP_0000765)
increased tongue papilloma incidence: ATP2A2
  greater than the expected number of benign tumors consisting of villous or arborescent outgrowths of fibrovascular stroma covered by neoplastic epithelial cells in the tongue (Medical Subject Headings)
